blood platelet disease
Homo sapiens, Harmonizome dataset DISEASES Text-mining Gene-Disease Association Evidence Scores

Set type: disease
Association: gene-disease associations from automated text-mining of biomedical literature
Measurement: association by text-mining

Genes (709):
THPO, PF4, ITGA2B, MPL, JAK2, F3, ITGB3, VWF, GP9, F2, ADAMTS13, SERPINC1, POU2F3, IL11, ZNF85, MYH9, CD34, WAS, IL3, SELP, F8, CSF3, PPBP, APOH, GOT1,
GP1BA, CSF2, GOT2, F5, F7, IL6, IFNA1, CDAN1, ALB, FCGR2A, ALPG, ALPP, RUNX1, ALPL, CD4, GBA1, CRP, ITGA2, NFE2, CD177, NAAA, TOP1, IFNA2, HP, CD79A,
HPR, TET2, ANKRD26, PIGA, PROS1, IL2, RARS1, THBD, CD46, PLG, HPSE2, ST8SIA2, CD19, ZFPM1, ASXL1, NBEAL2, F2R, GP1BB, BCR, MASTL, CD33, JAK1, CD5, CALR, CD36,
FTL, FTH1, MTOR, CFH, TNF, CD63, TRIM37, RHD, NCAM1, SEBOX, GP6, SCARB2, SCARB1, FN1, CD109, PLAT, EPO, SLC5A8, MMRN1, STX2, IL31RA, CD7, ZNF77, SERPINF2, CD40LG,
MAFG, ABL1, CD52, HPS1, RHCE, MPO, HLA-DPA1, CD55, IL1B, ANXA5, CD9, PDGFRB, UBR1, CABIN1, TYMS, PLCG2, BCL2L1, FIP1L1, MTHFR, PDGFRA, FOXG1, FLT3, PCLAF, FCGRT, GGT1,
GFI1B, FDPS, HLA-C, SERPIND1, RASGRP2, EPOR, RBM8A, JPT1, ERBB2, KLK3, CD38, ITPA, RASA3, AGO2, ACP3, HADHA, HDAC9, ITGAM, MYL9, VEGFA, TYK2, CYGB, SYK, B2M, FERMT3,
GATA1, CD59, MLX, F12, F10, AFP, F9, PIK3C2A, SZRD1, GRB2, ITGAD, FCGR1A, IDH1, TFPI, COX5A, EGFR, AP3B1, DNAJA1, CHIT1, GP5, PF4V1, KITLG, DDX42, FCGR2B, PIDD1,
PLEK, MGP, SERPINE1, PGF, THBS1, SRC, IDH2, BLOC1S6, CD47, LYZ, GART, EZH2, GATA2, SH2B3, DHFR, C3, CDA, DLL1, TGFB1, HLA-A, RABGGTA, MYSM1, RPS14, ACKR5, FLT1,
C5AR1, ICAM1, LCK, PSMG3, PLAU, CD22, MAFK, CYCS, ASRGL1, IL2RA, FGFR1, DPYD, LIN7A, RNF112, SELE, STAT3, TF, DDRGK1, ACHE, CD68, LPO, HLA-DRB1, HPS4, MAF, JAM3,
EMC3, IL1A, TNFSF13B, UROS, AZU1, KANK1, HRAS, MAFF, CLTB, STX1A, KCNAB2, ENPEP, CFHR1, CABP5, TUBB1, CXCL12, PRF1, AKT1, RNF25, KNG1, CPB2, LGALS13, NFRKB, TALDO1, FUT4,
ABO, IGF1R, UNC13D, VNN1, IL1RN, PTH, MPI, B3GAT1, NDUFS4, TBX21, HBA2, IGLV2-8, IL6R, CD40, KRAS, ACTN1, RAI14, IFNL3, SPN, RHOD, CBL, SF3B1, TBXAS1, VCAM1, HBA1,
FCGR3A, SRRD, ELN, HPS3, SLC28A1, LRSAM1, ITGAL, MAP6, DNMT3B, FEN1, CD1C, ACE, C5, TP53, SOCS2, SERINC5, SPSB4, GARRE1, ETV6, SOCS3, RAB27A, IVL, PALS2, TFRC, MPHOSPH6,
MPP1, HLA-DRB3, SETD2, MAEA, CDR1, CP, TYMP, SMIM3, UGT1A1, RAB27B, GUSB, CXCL8, CDC42, CFB, ZNF165, VAV1, PPP1R16B, FOXP3, IL21, SIRPA, STIM1, FLNA, TPRG1L, FGF2, NRAS,
SRSF2, SIX3, SEPTIN1, ETS1, MGMT, TNFRSF1B, ACBD5, MMP8, DGKE, IFNL1, NPRL3, GSPT1, BCL2, TBXA2R, MPP7, WDR43, PTPN11, ITGAE, NBPF10, BOC, GYPE, THYN1, HOXA11, FGF4, PAPPA2,
IFNB1, KRT83, STOX1, IL10, CENPV, CFI, CSF3R, CLEC1B, TPMT, PSMG4, IGLV2-14, ELANE, EVPL, GZMB, PTGS1, IFNA21, RASGRP1, BCHE, G6PD, HAMP, GATA3, ZNF778, IFNG, PLK1, ITGB3BP,
WEE1, BCL2L11, PBK, EZH1, JAK3, NABP1, CXCR4, UGT1A6, SRI, BTK, SOX30, IFNA17, PRKACG, CHAD, TREML1, PTK2, CAMLG, ZMAT3, CR1, UGCG, ASGR1, CD163, PFN2, CLEC3A, SUZ12,
IGHV5-51, SPARC, C1GALT1, CLEC2B, MMP25, UPF2, ESAM, ZMYM2, ABCB1, NPTN, ABCG2, ACP7, NDUFS7, TLR4, RARA, GSTA1, ODC1, SST, GARS1, BAX, PGK1, UPF3A, SBDS, IGF1, TSPO,
ITGB2, FBL, CLEC10A, STAT1, SMG6, GGT2P, IGHJ4, IKZF3, CFHR3, CXCL1, POLK, ABCG8, MRTFA, RNPS1, ABCG5, OS9, MYH10, GPX8, GTPBP6, TLR2, CALM1, CYP3A4, VASP, BHLHE22, ERVW-1,
ADA, YIPF7, NLE1, LYST, DNMT3A, TXNL1, FLI1, DNAJC16, SAA1, CDR2, TUBA4A, QRSL1, AR, U2AF1, SLC17A5, TRIP10, TIMP1, CBLIF, SELPLG, LAMP1, CRKL, C4A, TCIRG1, VPS33B, CD209,
IKZF1, ERCC1, CXCL5, FBLL1, HLA-G, MNX1, LDHC, CAT, SLC19A2, AK2, HTR3A, TIA1, CASP3, CALM3, HSP90AA1, CALM2, VIPAS39, FCGR3B, CCDC110, IL18, HBE1, PPIG, RBM25, IRF6, LGALS12,
LIN9, CTPS1, ANO6, MED29, BLOC1S5, RAP1B, HPS6, BLOC1S3, LCP2, SAR1A, RAP2B, RAB1B, ARF3, FPR1, HPS5, SNAPIN, RAB38, ENO3, PAGE5, P2RX1, GPX2, ADAM12, PMCH, HADH, ACVR2A,
SEPTIN5, IGHA1, IGKV3-20, HLA-E, DFFB, FXYD5, ICAM4, ITGB8, SIGLEC10, ITGB6, ITGB7, NDE1, PAPPA, SDC1, HPD, GOLPH3, CTHRC1, APEH, SFTPD, RUBCNL, CARD6, HADHB, WT1, IMPA1, LGALS8,
INHA, CSRP2, AHSP, WWTR1, CTNNA3, ENOSF1, EPHX1, CEACAM8, FBXW2, TLN1, GPI, PARVA, SRRM1, KLRC2, CTNNA1, SP100, IGHV4-39, ITGB1, DEFA4, MLLT3, ITGB4, ZC3H13, EDN1, RAET1E, HTR1A,
NFIB, PNMA1, LHB, CGB7, CGB5, HSD17B12, CORIN, NALF2, MIR190A, SLC14A1, SUOX, TGFB3, SLC14A2, NBPF8, CGB3, ITIH4, ACADVL, CDKN1C, CGB8, CPT2, RABEP1, LAMP3, DYNLRB1, ACADS, CA2,
LILRB2, HSD11B2, ICAM3, INSC, BACE2, GBP2, PROC, LY75, GPT, NF1, SSBP2, CTSA, PIGF, MIR145, PTPN6, ABCG4, GAS2, GSTP1, ERAP1, BBS1, LTA4H, SH3BP5, IDS, PRDX6, HSPA1B,
PAWR, TREM1, GPS2, ITGB5, JARID2, SCNN1G, FGR, DKK3, CAPRIN2, HAUS3, RNF19B, CD164, SERPINE2, CD8B, TRIM21, CSF1R, GIT2, KLRC1, DAAM1, SPSB1, SESN2, BMP10, NAGLU, HES5, TIE1,
ZNF185, BRI3, NCAM2, CLU, TAGAP, CLASP2, S1PR4, TCN1, DKC1, RGS18, RABGAP1L, HSPA4, IGLV9-49, COL18A1, CCL18, GRHL1, HAGH, PTGIR, PAX5, CDK13, AVP, OR4F29, HLA-DOB, IGHV3-30, PLAUR,
GNB3, CFHR5, BAP1, ORAI1, FBXL20, SETBP1, FMN2, ACSL1, ALG12, CBFB, MYH2, TAF12, ADO, PSMA7, TTR, ETHE1, ARID4B, CHRM3, DUSP14, RBM15, SEPTIN8, GSTA3, IGLV7-43, HAT1, OSTM1,
GSTA2, GSTA4, EIF4A3, PLXNC1, ICAM2, USF2, DLK1, CXCR3, BCL6
